Organism: Homo sapiens
Source: TFLink, small- and large-scale evidence

Targets (1031):
A4GALT, AATF, ABCA7, ABCB9, ABHD12, ABLIM1, ABT1, ACADVL, ACO2, ACOX1, ACOX2, ACSL6, ACTB, ADAD2, ADAM17, ADAM33, ADCY3, ADCY4, ADCY5, ADGRD1, ADGRE5, ADGRF4, ADGRL1, AEBP1, AGBL5,
AGFG2, AGTR1, AHCTF1, AHDC1, AIRIM, AJUBA, AKAP10, AKAP8L, AKAP9, AKT2, ALAD, ALDOA, ALG2, ALOXE3, ANAPC2, ANG, ANK3, ANKDD1A, ANKRD11, ANKRD13C, ANKRD29, ANO2, ANTKMT, ANXA11, ANXA9,
AP1G2, AP3D1, AP3S1, AP5S1, APC2, APRT, ARAP1, ARHGAP22, ARHGAP23, ARHGAP44, ARHGAP45, ARHGEF17, ARHGEF7, ARL10, ARMC2, ARPP19, ARRDC3, ASAH1, ASB3, ATG101, ATG12, ATG5, ATOSB, ATP2A2, ATP2B2,
ATP5PO, ATP6V0D1, ATP6V1E1, ATPAF1, ATPAF2, ATRNL1, AUP1, AXDND1, B3GALT4, B4GALT7, B4GAT1, BARX1, BATF2, BBS9, BCAR3, BCAT1, BCL2L13, BCO2, BDKRB1, BEX4, BIK, BIVM, BOD1, BPIFB1, BRD4,
BRD9, BRICD5, BSCL2, BTK, C10orf90, C1orf159, C1orf56, C2CD2L, C2orf42, CA10, CA3, CABIN1, CACNA1A, CACNA1D, CACNA2D1, CAD, CALML4, CALY, CAMK2G, CAMKV, CAPN8, CAPRIN1, CARD14, CBX7, CBY2,
CCDC107, CCDC157, CCDC174, CCDC184, CCDC33, CCDC51, CCN5, CCR1, CD151, CD226, CD6, CD79B, CD81, CDA, CDC123, CDC42SE1, CDCA3, CDHR2, CDK12, CDK5RAP2, CDKL4, CECR2, CEP131, CEP135, CEP162,
CEP192, CEP72, CERCAM, CERT1, CES5A, CFAP418, CFAP61, CFAP99, CGB1, CGB2, CHD1, CHD1L, CHD3, CHD4, CHFR, CHRNA2, CIT, CLBA1, CLIP2, CLNK, CLNS1A, CLSTN3, CNBD2, CNOT1, CNTN2,
CNTNAP1, COA7, COG2, COG4, COL16A1, COL17A1, COL1A1, COL27A1, COL7A1, COLGALT1, COMMD1, COMMD9, COMTD1, COPB2, COPZ2, COQ8A, CORIN, CORO6, COTL1, COX14, CP, CPM, CPT1B, CPT2, CRHBP,
CRLS1, CRNKL1, CROCC, CRTC2, CRYBG3, CRYZ, CTC1, CTDSP2, CTDSPL, CTNNA2, CTNNBL1, CTNS, CUZD1, CWC25, CXXC1, CXXC5, CYB561A3, CYBRD1, CYP11A1, CYP1B1, CYP4F3, CYP4F8, CYTH1, DCAF10, DCAF15,
DCAF17, DCAF4, DCUN1D2, DDR1, DDX10, DDX19A, DDX24, DDX52, DECR2, DEF8, DENND2C, DGCR2, DGCR8, DGKA, DHX57, DIAPH1, DIP2A, DIP2C, DIS3L2, DKK3, DMBX1, DMKN, DMTN, DNAAF5, DNAH11,
DNAJB12, DNAJC4, DNAJC6, DNAJC7, DNHD1, DNM2, DOCK3, DOT1L, DPF1, DPF2, DPP8, DPP9, DRC7, DST, DTNB, DTX4, DUOXA1, DUSP29, DVL2, DYM, ECE1, EDC4, EDEM3, EFEMP2, EHMT1,
EIF3E, EIF3K, EIF4A1, EIF4A3, EIF4G1, ELAPOR1, ELF1, ELL3, ENGASE, ENOSF1, EP400, EPB41L3, EPHA1, EPS8, EPS8L3, ERBB2, ERBB3, ERCC1, ERCC6L, ERVV-1, ESD, ESR2, EXD2, EXTL1, FAIM2,
FAM131C, FAM174B, FAM177A1, FASN, FAXC, FBRS, FBXL13, FBXL17, FBXO15, FBXO31, FBXO38, FBXO44, FCRL6, FEM1A, FEN1, FGD4, FHL1, FJX1, FLAD1, FLI1, FLII, FLNC, FMC1, FNDC3B, FNIP2,
FOSL2, FOXO1, FOXRED1, FRMD3, FRMPD2, FRY, FTSJ3, FUNDC1, FYB2, FZD4, GAB1, GABARAPL1, GABPB2, GABRA4, GALNS, GAPVD1, GAS2, GCAT, GCN1, GGA3, GHR, GJC2, GLB1, GLRX, GLUL,
GLYCTK, GMDS, GMNN, GNG3, GOLIM4, GPBAR1, GPR132, GPR155, GPT2, GRAMD2A, GRAMD4, GRAP2, GRB10, GRB2, GREB1, GRHL1, GRK2, GRN, GRSF1, GSAP, GSE1, GSTA4, GSTM5, GTF3A, GUCY2D,
GYPC, GZF1, H1-7, H1-8, H4C1, HBS1L, HDAC7, HDAC9, HDC, HDGF, HES7, HGD, HGF, HGS, HJV, HK3, HMBOX1, HMGN2, HMGN4, HMSD, HNF4G, HNRNPA1L3, HNRNPK, HOXA7, HPS4,
HRCT1, HRH1, HSBP1, HSD17B7, HSF1, HSP90AB1, HSP90B1, HSPA6, HTR1A, HTRA2, IAH1, ICAM5, ID1, IDE, IFRD2, IFT80, IGFBP2, IGHV5-51, IGLV8-61, IKZF4, IL11RA, IL17RE, IL2RA, IL5RA, ILF2,
IMPDH1, IMPDH2, ING4, INPP4B, INPP5F, INPPL1, INSYN2B, INTS1, INTS2, IQCK, IQCN, IQGAP2, IRF8, ITGAE, ITGB5, ITPA, ITPR1, JUNB, KCNK6, KCTD10, KDM2B, KLC4, KLHDC8B, KLHL34, KNL1,
KRT18, KRT19, KRT6A, KRT7, KRTAP16-1, KRTAP4-11, KYAT1, LAD1, LAMA5, LAP3, LASP1, LBX1, LCOR, LDLR, LENEP, LIFR, LIG1, LIN28A, LINGO1, LLGL2, LMAN1L, LMNA, LPAR6, LRP3, LRPPRC,
LRRC17, LRRC25, LRRC32, LRRC41, LRRK1, LRTM2, LTA4H, LTBP3, LTBR, LYLDT1, LYPD1, LYSMD1, LYZL6, MACF1, MACROD1, MAD2L1BP, MAN2A1, MAN2B2, MAP1LC3B, MAP3K19, MAPKAPK5, MARF1, MARK2, MAST2, MATCAP1,
MAU2, MBD6, MBTPS1, MCAM, MCM2, MCRIP2, MDH1, MDM2, MED11, MED16, MED24, MEN1, METTL26, MFAP2, MFSD1, MGA, MGRN1, MICB, MIDEAS, MIF, MIS12, MISP3, MITF, MKS1, MORN2,
MPHOSPH8, MPHOSPH9, MPRIP, MROH8, MRPL1, MRPL12, MRPS25, MRPS27, MRPS33, MRPS35, MRTFA, MSL1, MTRR, MTSS1, MVB12A, MXD1, MYC, MYDGF, MYL11, MYLK3, MYNN, MYO1F, MYO3A, MYOF, MYOM2,
MYORG, NAP1L4, NAV2, NBR1, NCOA6, NCOA7, NDFIP1, NDUFA3, NDUFB10, NDUFB3, NDUFS1, NDUFS2, NDUFS7, NECAP1, NF1, NFASC, NFIC, NGEF, NIBAN3, NIPA2, NIPAL1, NISCH, NMNAT2, NNMT, NOD2,
NODAL, NOL7, NOS3, NOTO, NPEPL1, NR1H3, NR4A1, NR5A1, NRBP1, NRP1, NRP2, NSD2, NT5C, NT5DC4, NTSR2, NXF3, NXPH1, ODF1, OGFOD2, OGG1, OR2L8, OR52K1, OR5AU1, OSBPL3, OVCH2,
P2RY12, P2RY2, P3H3, P3R3URF, P3R3URF-PIK3R3, PACC1, PACSIN3, PAMR1, PANK4, PAOX, PARP10, PARP2, PAXBP1, PAXIP1, PCED1B, PCGF2, PCLAF, PCLO, PCP4L1, PDCD10, PDCD7, PDE3B, PDE4B, PDE6B, PDE8B,
PDE9A, PDIA2, PDILT, PDZD4, PEAR1, PEBP4, PEMT, PER2, PEX3, PGAM2, PGR, PHF19, PHF21A, PHKA2, PHLDB2, PIGG, PIR, PITPNM2, PKD1, PLA2G2C, PLA2G4F, PLAU, PLCE1, PLD2, PLEKHG2,
PLEKHG3, PLOD3, PLPP3, PLXDC1, PMAIP1, PNPLA1, POC1B, PODNL1, POGLUT2, POLG, POLK, POLM, POLR1B, POLR1F, POLR3E, POMGNT1, PON3, PPEF1, PPFIA3, PPL, PPM1F, PPP1CA, PPP1R12C, PPP1R3E, PPP2CA,
PPP3CA, PPP4R1, PPP6R3, PRDM7, PRKAR1B, PRKCA, PRKCZ, PRMT5, PRNP, PRPF31, PRPF8, PRR14L, PRSS35, PSD4, PSMA1, PSMB3, PSMC5, PSME2, PSORS1C1, PTDSS2, PTGER4, PTGR3, PTK7, PTPN1, PTPN9,
PTPRZ1, PUF60, PXDN, QSER1, QTRT2, R3HDM4, RAB11A, RAB25, RAB26, RAB37, RAB43, RAB5IF, RABAC1, RAC1, RAC3, RACK1, RADX, RALB, RANBP10, RANBP17, RAPH1, RARA, RASSF10, RB1, RBCK1,
RBM24, RBM33, RBM4, RBM42, RBM5, RBM8A, RCN1, RDH8, RECQL5, RERGL, RFC4, RFX2, RHBDD1, RHOBTB3, RHOJ, RIN1, RIN3, RIPOR3, RMND5A, RNASE11, RNASE4, RNF207, RNF220, RNF227, RNF8,
RNPEPL1, RPA2, RPH3A, RPL18A, RPS10, RPS10-NUDT3, RPS2, RPS29, RPS5, RPUSD2, RSRC1, RTKN2, RTN4R, RUFY1, RUNX1, RUNX2, S100A1, S100A13, S100A5, S100Z, SACM1L, SAFB2, SAMD12, SAR1B, SAT1,
SATB2, SCLY, SCNM1, SDCBP, SEC22B, SEC61B, SECISBP2, SEL1L2, SELL, SEM1, SEMA4G, SEMA5B, SEMA6C, SEPTIN8, SERF2, SERPINA12, SERPINI1, SESTD1, SETDB2, SF3A1, SFTA2, SH3KBP1, SHBG, SHF, SHFL,
SHMT2, SIDT2, SIN3A, SIPA1L1, SIPA1L2, SIRPG, SKOR1, SLA, SLC12A5, SLC12A8, SLC16A7, SLC1A4, SLC25A14, SLC25A3, SLC27A4, SLC2A14, SLC38A5, SLC38A8, SLC41A1, SLC46A1, SLC47A2, SLC4A8, SLC66A2, SLC6A2, SLC7A2,
SLC9A2, SLCO3A1, SMAD4, SMARCAL1, SMARCC2, SMARCD2, SMC4, SMG6, SMIM19, SMPDL3A, SMU1, SNAP25, SNRPA, SNX1, SNX24, SNX29, SNX8, SORCS3, SORL1, SOWAHB, SOX6, SPACA6, SPARC, SPG21, SPINK2,
SPMIP4, SPRR4, SPTLC1, SRL, SRPK2, SRPRA, SRRM2, SRSF5, ST3GAL4, ST7L, STAB1, STAR, STARD3, STAT2, STAU1, STK25, STPG4, STRN4, STX17, STX1A, STX1B, SUN1, SYNE1, SYNGR4, SYNJ2BP,
SYNJ2BP-COX16, TAF1D, TAGLN, TAGLN3, TANGO2, TANGO6, TARS2, TBC1D1, TBC1D2, TCEA2, TCF25, TCF7L2, TCHP, TCOF1, TCP11L2, TEN1, TENM4, TFPT, TFR2, TG, TGFB3, TGFBI, TGIF1, TGM4, THAP4,
THRA, TIA1, TLN2, TMA7, TMEM109, TMEM11, TMEM132B, TMEM145, TMEM259, TMEM43, TMEM63C, TMEM94, TMPRSS6, TNF, TNFRSF25, TNFSF15, TNS2, TOP1MT, TOX2, TP53, TP53BP1, TP73, TPD52, TPD52L1, TPM2,
TPM4, TPRG1, TRAF2, TRAJ45, TRAJ57, TRAPPC14, TRAPPC2, TRAPPC2B, TRAPPC2L, TRBV24-1, TRGJ1, TRIM15, TRIM41, TRIM7, TRMU, TRO, TRPM3, TRPV3, TSHZ3, TSNAXIP1, TTYH1, TUBA1A, TUBA8, TXNIP, TYW1,
TYW3, U2SURP, UBAP2L, UBE3D, UBR1, UNK, UQCC3, USP30, USP48, USP49, USP53, USP54, VARS2, VASP, VAV1, VGLL4, VIPR1, VOPP1, VPS11, VPS35L, VWA7, WARS1, WBP2, WBP4, WDPCP,
WDR25, WDR37, WIPI1, WNT5A, WRAP53, WRNIP1, WSB2, WWP2, XKR4, XRCC3, XRCC5, XXYLT1, YJEFN3, YPEL3, ZAP70, ZAR1L, ZBED3, ZBTB38, ZC3H12A, ZCCHC2, ZDHHC1, ZDHHC14, ZDHHC17, ZDHHC3, ZEB2,
ZFP14, ZFP36L1, ZFP64, ZFYVE21, ZFYVE28, ZHX3, ZMYM3, ZMYND19, ZNF225, ZNF292, ZNF320, ZNF337, ZNF418, ZNF432, ZNF474, ZNF532, ZNF568, ZNF569, ZNF578, ZNF587B, ZNF626, ZNF668, ZNF69, ZNF70, ZNF707,
ZNF732, ZNF76, ZNF804A, ZNF839, ZNF853, ZNHIT3

Transcription factor: BDP1 (BDP1 general transcription factor IIIB subunit)
